positive regulation of neuron projection development (GO:0010976)
Caenorhabditis elegans, WormEnrichr library Coexpression Predicted GO Biological Process 2018

Set type: genes predicted for the term from their co-expression with genes already linked to it

Genes (200):
aat-3, acy-3, aex-3, afd-1, ajm-1, alg-1, apa-2, apl-1, asd-2, atf-2, atg-2, atgp-1, B0198.3, bicd-1, blmp-1, bug-1, C24A8.6, cam-1, cbp-1, ccep-290, cdh-3, cdh-4, ced-11, ceh-6, cfi-1,
chd-3, che-2, che-3, clec-78, cnt-2, coh-1, col-121, col-76, col-99, crb-1, cst-2, cwn-1, daf-19, daf-3, ddr-1, deb-1, dep-1, dgn-1, dlg-1, dma-1, dpy-17, dpy-22, dre-1, dys-1, ebax-1,
ebp-1, efn-2, egl-19, egl-30, egl-44, egl-46, elks-1, emb-9, epi-1, eps-8, exc-5, exc-7, F14B4.1, F26A10.2, F43B10.1, F47G4.4, fmi-1, frm-2, frm-3, ftt-2, gap-2, gck-4, gei-4, gid-2, gldi-7,
gpb-1, grdn-1, grh-1, hbl-1, hda-4, hif-1, hlb-1, hlh-30, hmr-1, hst-3.2, ikb-1, jac-1, jmjd-3.1, jph-1, klc-2, kpc-1, lad-2, lam-1, lam-2, ldb-1, let-2, let-526, let-805, lin-14, lin-17,
lin-2, lin-59, lit-1, lrch-1, lrk-1, lrp-2, mab-20, madd-2, magi-1, mec-8, mig-1, mig-10, mig-15, mig-6, myrf-2, nab-1, nhr-3, nid-1, nsy-1, nsy-4, nurf-1, par-1, pat-2, pat-4, pha-4,
plc-1, plx-1, plx-2, pop-1, ptp-3, ptrn-1, R09E10.5, rbc-1, rhgf-2, rho-1, rpm-1, rrc-1, sam-10, sax-3, sdn-1, sdpn-1, sea-2, sec-16A.2, set-16, shn-1, slo-1, slt-1, sma-1, sma-9, smp-1,
snf-1, spc-1, sqt-3, src-1, sup-12, sup-26, sup-37, syd-1, syd-2, syg-1, syg-2, T04B8.5, ten-1, tln-1, toca-1, tol-1, tpa-1, tsp-14, ttx-1, tub-2, twk-11, uig-1, unc-112, unc-115, unc-14,
unc-16, unc-2, unc-3, unc-33, unc-34, unc-36, unc-44, unc-5, unc-51, unc-53, unc-6, unc-68, unc-70, unc-73, unc-82, unc-83, vab-1, vab-10, vab-19, vab-3, Y67D8C.9, zag-1, zfh-2, zfp-1, zoo-1
